PMC12186250-NIHMS2085662-supplement-3.xlsx-4111_TEAD4_peaks-Nearest_Ensembl_TEAD4
Homo sapiens, Harmonizome dataset Rummagene Transcription Factor Associations 2026

Study: PMC12186250
Set type: transcription factor
Association: gene-transcription factor associations from automated text-mining of biomedical literature
Measurement: association by text-mining

Genes (1868):
R3HCC1L, TPK1, SDC1, TNIP1, GYG1, HECW2, ERVFRD-1, ADGRG6, MAP4, GC, RHOB, SLC35F4, ACSL6, PDE11A, FAM107B, AP1S3, MYOZ2, LMNTD1, FNDC3B, ARL8B, ZNF462, NOVA1, NID2, MOCS1, SRPK2,
CERKL, GPR45, CETN3, DHTKD1, PTK2, NPVF, ZNF703, ADGRA3, OSTF1, CYP4A11, TFEC, PDE7B, LRRC55, TGIF1, DSEL, SLC5A3, FABP6, POLE4, NPAP1, GDAP2, RCOR1, ACO1, ST6GAL1, SLC3A2, DRAM1,
CTNND2, MYH15, SHB, SLC7A8, SPCS3, BRS3, TENM2, DIPK1A, SLC25A28, RAG2, TLCD4, PIK3C2A, GXYLT1, EEA1, PDLIM1, ADGRB3, WDR72, UCN3, KIF2A, ANGPTL3, NEMP2, EPHA6, UGT8, TYRP1, MYRIP,
FGF20, PTHLH, C4orf33, FBXL4, PDK1, TNIP3, MYC, FAM3C, MAP2, CAPZA2, DLEU7, SLC6A15, OLFM3, WNT2, SOX11, NSMAF, LRRTM3, BACH1, FYB1, AMPD3, BRF2, PCLO, FGF18, GPR149, PRMT2IP,
LLPH, SEPTIN11, DSC1, DDI1, NAV3, FEZ2, CCDC71L, LDB2, KCNV1, FRMD4B, NDUFS4, IGSF11, MEI4, DNAJC10, EPB41L3, OPRM1, SLC19A3, SDHAF3, ZNF808, SERINC3, ZIC1, MEF2D, NECTIN3, MXD3, DNAJB6,
TMEM200A, SSH2, RIOK1, PLOD2, ANO1, ZZZ3, MED13L, INSYN2A, KCNMA1, IFT88, PCSK1, PTPRT, LMO7, GTF2A1L, CCL28, UFL1, SCRG1, L3MBTL3, ST8SIA4, PTCHD4, BCL10, ELAPOR2, BATF2, TEX47, TENM4,
ASB6, CPA6, ADCY10, TPH2, ITGA8, NENF, APLN, RBM25, ANXA3, COL4A6, GUCY1A2, IKZF2, MMP16, RFK, F11, SMAD7, SNAP25, SNTG1, PRR20C, NBPF6, FAM241A, ATXN7, ARL14EPL, BCHE, RGS7BP,
FAM9B, HTR1E, TEX13C, SLC22A1, PCED1B, ANKFN1, SDSL, HEXB, GPR151, AMDHD1, USP54, ETFBKMT, CTSC, TKTL2, ARHGAP22, AHSA1, PTPRR, POM121L12, SGCD, EML5, DIRAS3, ERAP1, MAST4, GNRH2, P2RY14,
KAT14, FTMT, CXXC4, TAS2R1, CNTN4, GPATCH2, MYRFL, GOLGA7, SLC35F3, RICTOR, ZNF236, OTOL1, EEPD1, ACSM4, LRAT, GABRG1, KCNN2, PTAFR, UQCRFS1, GLRA1, THOC1, P2RX7, CDH18, VTA1, TSN,
PLCB4, RHBG, ATP5MC3, ANKRD7, QPCT, IRX2, RDH14, RASGEF1B, DENND2A, LRRC3B, FGFR1, PDE4D, AREG, SLC35F5, C6orf58, PABPC5, DCUN1D1, FSCB, TRIM24, AADAT, ZHX2, PAPSS1, HUNK, GBE1, COX7B2,
SCTR, DNAJC24, PEG10, UGGT2, LCLAT1, LGSN, ANK2, ZIC4, MRGPRX4, CDK20, C14orf180, FAM171B, TTN, FRZB, PCDH10, TM9SF2, CREM, SIDT1, PIK3C2G, SP4, SLC37A2, PLPP3, CCN6, DDX1, PTBP2,
DEPDC1, VPS13B, LHX5, TNS3, NALF1, PKN2, TRIM42, COLEC12, SLC16A7, ZP4, TBC1D9, COL11A1, ADRA1D, SLC5A12, RANGRF, TNFSF11, SAMD5, ADGRG7, PNPLA1, LEAP2, NPFFR2, CSTPP1, CDK1, TXK, CDK19,
MBP, GCLC, KIAA1217, SLCO4C1, SLC9A9, IFNA2, PPM1H, PPP1R1C, FOXJ2, FAM181B, RAD23B, FIGN, CD14, FGF12, RXFP2, NT5E, SLC24A4, SRBD1, STK39, PLCE1, PPARGC1A, LRP1B, STPG2, ANK1, RARB,
MTUS2, HYDIN, SST, RSRP1, CHST9, ZNF33B, MACROD2, RORA, CDH6, E2F7, GUCY1A1, TNN, ZNF592, GMNC, TMEM196, COX7C, TRABD2A, ZWINT, TMEM135, HACE1, CDKN2B, HHAT, SC5D, HEMK2, KLF4,
LIN9, LSM8, LRATD1, DORIP1, LMNB1, PTGR3, PLD5, CEP78, F5, SOCS6, RPRM, SBSPON, DCDC2C, SMARCA1, PLCL2, PRKCH, ACTBL2, ABCB11, NEK10, FAM110C, RNF180, HMGB2, MYO10, ASB18, EXOC8,
ACSS3, ARMC2, PDE8A, NIBAN1, SYNPO2L, FRMPD4, CGA, SLC25A31, EDAR, DUSP5, ANKRD50, PWWP2A, TEX50, PRG4, FASLG, CCDC149, MGST2, TM4SF4, ALOX15B, DPH3, ARB2A, TLL1, RFPL4B, EMILIN2, PRR5-ARHGAP8,
TNFSF10, PIRT, GPR26, SLC38A4, CRISPLD1, SLN, LAMB1, ANKRD55, LY96, TMTC2, INSC, PLA2G12A, ERBB4, TBK1, NTM, ADD3, TMEM156, USP2, PTGIS, CCDC42, ADCY8, PID1, FZD1, TRAM1L1, GMDS,
PHF3, CWF19L2, LCORL, SEL1L, MED17, SPATA9, IPO5, TACR3, MTMR12, MRGPRX1, FAM131B, TIPARP, COL6A3, KIT, IDH1, SCLT1, GALR1, TFAM, YTHDC2, ARHGAP10, HTR3C, NFKBIZ, OTOR, ZC3H13, ADAMTS12,
CFAP299, EIF4E, DCBLD1, CCDC33, CXCR6, TMEM68, SYT1, SERPINB5, HIF1A, VWC2, HYI, STK3, VANGL2, NCKAP1, COL9A1, RELN, TENT4A, STMND1, C11orf58, TSHB, ATP1B1, FBXO15, NRG3, KIRREL1, BPGM,
MYO1B, ANKRD30A, PLA2R1, GRIK2, CHAC2, SMARCA2, KLF5, SLC35F6, CYP26A1, DNAH7, SND1, TLK1, NEUROD1, CACNG1, INHBA, SLITRK6, AJAP1, MPDZ, TENM3, PLK2, C2orf66, MTR, SORT1, ATP6V0D2, SMAD4,
SLITRK1, MAB21L2, DUSP6, SSBP2, LY75-CD302, PLD1, MINDY4, GZMA, CPAP, TTC8, RAPGEF4, TMEFF2, ZDBF2, C10orf105, CCL20, RBM20, IRAK3, PCSK5, FAT1, SELENOT, PKHD1, CLCN3, RMND1, RGMB, SLC16A12,
COX7A2, NMUR2, LRRTM1, SPANXN4, SLC24A2, BTBD3, NAP1L2, RAPGEF6, PTX3, RETREG1, PCDH18, MYO1E, SLC25A36, METTL24, FNDC3A, SETD2, HOXA1, LRRC30, DNAH11, SLC37A3, HPCAL4, NUAK2, RHOJ, PDGFC, PPP1R12A,
ADAM29, CNIH3, NBAS, KLHL31, WDR70, AKNAD1, ERMN, KIF26B, NR3C2, EGFLAM, TWIST1, ZFP57, SPRED2, MLANA, OR51E1, DPP4, FGFBP3, NFIB, NDFIP1, SH2B3, MROH2B, UNC13C, PGS1, ADGRV1, SETBP1,
TSEN15, SEMA3A, NNMT, GPHN, XKR9, BCL2L14, LAMA1, CYLC2, MFSD1, ABTB3, CDCP2, ST3GAL5, CACNB2, MAPRE2, ZBTB38, OSMR, ZFPM2, MSR1, DDX10, TMEM215, ZBTB20, AKAP12, IGFBP3, TK2, EEF1E1,
PGBD5, RAPGEF2, CDKL4, TNS1, CEBPD, KCMF1, STAU2, USP13, MNS1, RP1, NAALADL2, HSPA12B, TANK, NEK7, HINT1, TENM1, PROK2, KCNQ5, OR6M1, FOXN2, MSTN, TTC23L, PAM, UST, SELE,
TNNI3K, KANK1, DAAM1, CLEC2L, DUSP16, MARCO, HTR1F, PRDM14, CSRNP3, ABCA13, TMEM120A, SPATA6, AIMP1, ACYP2, GSG1, SPSB1, VRK2, AUTS2, SESN3, KCNK9, G3BP2, YAE1, IER5L, BMP4, AIG1,
ESR1, CXCL13, MTNR1A, FGF13, AGFG1, ARL5B, WWOX, LAMB4, RAP1B, ASH2L, HPDL, MB21D2, PDCD6IP, SCN2A, DUSP26, TBX5, CDH5, TMEM161B, PLCL1, OVGP1, SINHCAF, LINGO2, C1QL3, CCNY, APCDD1,
COX4I2, GJB7, DCTN6, CD200, KCNU1, ITGB1, RASSF9, RHOBTB3, TRPM6, ARHGAP20, RIMS1, KLHL29, IFT74, PHF8, CEP128, TERF1, CENPC, TMEM178A, ZNF717, SLCO3A1, VEGFC, PDE9A, ATP6V0A1, CGGBP1, FOXP1,
IL2RA, NEDD4L, LIF, NHLRC3, ESD, SH2D4B, AFG2A, RTKN2, DNAH5, MAP3K4, RGS18, VPS13C, GCA, GPALPP1, TMEM150C, RASSF10, DCC, RANBP3, TIAM2, ID4, MECOM, PPP4R3A, MITF, ARHGAP18, GLDC,
CLDN1, SNCAIP, STK24, TBXAS1, PTPRM, PRICKLE1, LITAF, OCLN, RTRAF, PICALM, SNX16, SSTR4, SRGAP1, OR2D2, PLXNC1, WDR64, MDGA2, H3-5, MRPL15, HES1, GCN1, ANXA1, RYR2, MDH1, CLSTN2,
MCTP1, FAT3, HTR1A, LYZ, TP63, FGD6, STAC, ASCC3, NCALD, LYZL1, ERC2, ALX1, FNTA, MARCHF1, LRRC7, KCNJ11, KCNC4, STX18, YTHDC1, ZNF711, SLC4A4, DDX52, FOXI2, MOXD1, HK2,
ART3, SMCO4, SCIN, LBH, SMAD2, GPAT3, SORCS1, C2orf80, GASK1B, DCBLD2, CAPZA3, TRANK1, DLX6, ARSB, PPP6R2, NANOS1, KSR1, RNF19A, SLC16A2, SYPL1, SRPK1, CALCRL, SCAF11, KEL, DYRK1A,
AGK, GADL1, JAK2, RBPMS, DNAJC1, RAP2B, ADRA2A, WAC, SACK1B, ROBO2, CNTN5, MTTP, VWC2L, TTC21A, GPD2, TES, ACKR4, PRKACB, EXOC6, SH3BGRL, RIT2, CTAGE1, PCDH15, KCTD16, DYNC1I1,
FCRL2, PDP1, NUDT12, ZBTB10, RPL10L, GDNF, NDST4, CCL16, SKAP2, NUP35, KCNK1, STARD3NL, SOX17, PHF14, MMADHC, ACSL3, TAS2R16, FKBPL, HEG1, TCF12, SERPINA1, PCMTD1, GNPNAT1, SLC44A1, PRDM5,
STOX2, TMEM106B, CST7, SKIL, C1orf226, ARHGAP32, SPATS2L, COL23A1, LDLRAD4, ISX, SYT16, MACIR, CHML, PACRGL, CFHR3, TMTC1, AR, NMNAT3, OR5M1, ADH7, HSF2, ZNF281, YY1, ASAP2, UBE2E3,
FHAD1, STAT1, NOL4, PRTG, KCNH4, SLC44A5, PTPN14, TMPRSS11B, NRXN3, PDC, FGGY, ECT2, COL1A2, CCDC81, SERTM2, POP5, SORBS1, IGF2BP3, MRPL1, ADAMTSL4, SLC34A2, ZNF385B, PTPN13, FHIT, SMIM32,
PIGS, NOG, LAMA3, KITLG, PSMD5, PCDH7, AKAP13, MID1, STXBP6, PLXDC2, SPPL3, ETNK1, DEPDC1B, DDX50, NLRP3, SLC4A3, TMEM167A, DHFR, HIVEP3, ANAPC10, DEUP1, SUCLG1, TENT5A, DAPP1, NKAIN3,
PLG, HDAC9, SMOC2, PDE3A, SMIM3, SYNPO2, CALD1, KIF4B, SCYL3, MAG, PRSS23, CCDC125, ROBO1, UGT2A3, TAFA2, ADAM9, CCDC191, PROK1, RBIS, PPFIBP1, ZBTB18, GLIPR2, PPP1R3C, SYT4, FSTL5,
KLHL32, CPA3, RBMS1, BRINP3, MYO16, CRIPTO3, CYSLTR1, DGKB, GZMB, PRKAR2B, STRA8, MTDH, PPP2R3A, DLG2, DOCK4, MAML1, CD47, ZBBX, IZUMO3, TMEM47, FBXO38, BRINP1, NFASC, SPART, TMEM144,
TRIM44, DPYS, NCAM1, ZNF277, GAPVD1, B3GLCT, TMTC3, FAM180A, SLC5A7, ATG10, DDX18, COBL, ST6GALNAC2, SLC22A2, XPNPEP1, TACSTD2, SH3RF1, ACTL7B, TMEM117, DYNC2H1, IL1RAPL2, ERAP2, SDCBP, FANCF, SYBU,
COL22A1, QTMAN, KICS2, CTTNBP2NL, STARD4, RBFOX1, RNF146, ATP2B4, ZCCHC2, EPHA5, ALDH1A1, EEF1A1, TP53AIP1, SYNJ2, SH3TC2, GALC, CACNB4, GRAMD1C, DPH6, KCTD3, ADGRL3, SPMIP3, TOMM6, BARHL1, AKAP5,
ETFDH, TBL1Y, INPP4B, FNDC1, GMPR, MS4A5, LBR, GNG12, CLSTN1, CLDN14, NR1H4, KCTD8, LEPR, GPAM, RAF1, PIK3CG, GPR135, LDHB, THUMPD2, FOXF1, NGF, FAM13A, PDZRN3, DNER, RPL26L1,
ATPSCKMT, NRSN1, FGF6, POU5F2, SELENOF, YWHAB, LYPD1, ZFHX3, PLEKHG1, HS3ST5, EGLN3, NKX2-6, POMP, CDH19, OR6Q1, EPS8L3, ANO10, MYPN, PKIA, SFXN5, RPE, UPK1B, RGS1, COP1, FGF2,
SCN10A, ZNF385D, SATB1, TTR, GALNT7, PTPRQ, ISM2, KRT8, SIPA1L3, HIVEP2, FAM171A1, RBMS3, ELOVL7, LIG4, DGKH, ZNF407, LMBRD1, FMN2, KIF21A, SESN1, FMNL2, ECHDC1, DDX47, ATRNL1, TFCP2L1,
MMP20, GCSAML, KCNH7, DAPK1, TSSK1B, OR2F1, XPO1, MLIP, ARL6, C18orf54, ZFAT, PAG1, KIAA1549, ACSL1, FDX1, MAT2B, PPP1R2C, HMGCLL1, RPS29, TBX18, UCK2, MAN1A1, SPMIP2, TSHZ2, STPG4,
MAPK4, MED12L, ASIC5, ASB17, CNKSR2, PDE1A, RLN2, KRTAP19-8, BNC2, GPC6, TRIM9, DNAH6, MAN2A1, NEGR1, METTL4, SREK1IP1, ADAMTS17, SULT1E1, PLCH1, VWDE, ZNF367, SLC2A9, RND3, CD34, PKP2,
GAS2, LHFPL6, GABRB2, DCSTAMP, RDX, FAM170A, LUZP2, MGAT5, SUCLG2, TSHZ3, DLD, TNFRSF19, DCTD, TBC1D1, SETMAR, PON2, LRRC4C, MAML3, PBX1, ITSN1, GIMD1, KYNU, VAV3, CENPU, SMYD3,
OLIG3, TMEM212, HNRNPA3, CDK6, MMUT, CRYGN, CSNK1G3, DCAF12L1, VLDLR, EPHA7, ZAR1L, DACH1, TAF1L, STK33, RABGAP1L, ENPP2, JPH1, CAAP1, ARMC3, ST6GALNAC5, HSPA12A, MBNL3, PRMT6, UBE3D, INTU,
SLC35D1, BMP2, FILIP1L, RALYL, RBM7, TRAPPC9, SLC46A2, IQGAP2, AEBP2, TMEM178B, KCND2, LUM, TBC1D2, NELL1, GRIP2, FSHR, MRAP2, B4GALT6, LMTK2, FBN2, NDUFV2, DAOA, NEDD1, ZFAND3, CDC42EP5,
CCSER1, MTMR2, LAPTM5, KCNH1, FRMD4A, MTNR1B, CDCA7L, STATH, CCDC3, CRHBP, SH3GLB1, SHOX2, SCN5A, IFT57, SETX, ATP6V0A4, TFPI, MAGEB18, GAB2, AHI1, ANXA10, FIBIN, NBEA, FBXL7, CXCL8,
MBD4, ADAM19, RAI14, TMEM45A, CAMK2D, CCDC179, B3GALT1, OBI1, CYSTM1, APBA2, LRP2, CADPS2, LIN7A, SPHKAP, BDNF, RNASE9, URAD, CDC42SE2, HAPLN1, POU2AF2, WDSUB1, NCOA3, UGT2B4, STMN2, LIMS2,
NRXN1, PRORP, PPP1R12B, SASH1, SLC48A1, LYST, VAMP3, CNTN6, RALA, FBXL17, LAMA2, ZBTB49, B4GALNT3, TAL2, SP3, GOT2, POU4F1, VGLL4, IGFALS, TGFB3, HMBOX1, OVCH1, TNIK, BHLHE41, TMEM200C,
FLNB, NAB1, ANKDD1B, CWC22, MME, TCF4, CD38, LRFN5, CSMD1, CDH2, GLIS3, CABLES1, IL7, KCNS3, NAP1L3, BMP10, TNFRSF11B, NPPB, BMPER, C12orf71, PRR16, PTPRO, ADAM12, UBE2W, IL6R,
TCEAL8, KLHL13, NUDT9, CRABP1, NELL2, TNFSF13B, CAPN13, ZBTB16, NTF3, CHODL, PPCDC, CREBRF, FAM114A2, CTNNA2, C7orf78, NCK2, HSPG2, CYP26B1, BMPR1B, MRPL3, PRG3, CPM, SLAMF1, SLX4IP, PPDPFL,
GRID2, FRMD6, PLEKHA5, RAP2A, CXCL2, OR51E2, DHFR2, TMC1, PPIB, RTN4, C1orf21, SLC46A3, CHST8, DROSHA, PALLD, RIMS2, LRRN3, CP, MYLK, SLC39A10, TTLL2, AKAP6, CYP2R1, ANO4, LIFR,
WNK1, SLC7A11, PTPRD, RHPN2, EPHA4, APOBEC4, SPP2, ZDHHC14, MYLIP, CPQ, BANK1, IFRD1, SHISA3, APELA, C7orf33, COL4A1, PPP4R3C, XYLT1, SPANXN1, PCDH9, PKHD1L1, TXLNB, PEX5L, BICD1, EDNRA,
KHDRBS3, IGF1, PLPPR1, SLC2A14, NTRK2, VCAM1, PDE8B, PACRG, TPBG, P2RY1, GBP1, DMXL1, EHF, SHTN1, APLNR, CNOT10, APOB, BZW2, C11orf87, CCDC172, P2RX3, UBAC2, CLDN22, CXorf51B, CSMD3,
APOA2, TERB2, SOCS5, CDHR3, ABI2, TM4SF20, BIRC3, ACTR3B, MARCHF11, PTN, AP3B1, SVIL, EIF1B, SLC36A3, PON1, GPC4, LRMDA, CBLB, DCAF8L1, COMMD7, PGCKA1, ST8SIA1, OMA1, RNF32, ANK3,
CLEC16A, DNAJC3, MBL2, POT1, DPP10, FOXN3, DOCK9, SFRP5, LNPK, CELF2, SLIT2, HNMT, TAB2, THSD7B, PPP1R3A, HECA, UTY, SSTR1, TUSC1, LNX1, CDK14, MRPL33, ZIC3, KLHL4, MTHFD2L,
CD200R1L, ECRG4, ACTN4, CWC27, ANO6, IL13RA2, PPP1R8, FEZ1, FZD4, GALNTL6, KCNMB3, NPL, APP, FABP5, PPFIA2, VEPH1, AFF2, CCBE1, CYTIP, UNC5C, MAPRE3, UFM1, TNFRSF21, FREM2, OR2F2,
ZC3HC1, HOPX, ST7, TSPAN18, SREBF1, PAWR, LRIG3, TCAIM, NRP2, SLC5A8, ASAP1, PDGFD, GPR22, ESRRG, TMEM132D, CRB1, RBMXL1, CDH12, POPDC3, GABPA, KDM2B, KCNIP4, RSL24D1, SH3GL2, ARHGAP21,
LCA5, TECRL, GRXCR1, TET2, SLC1A1, EPC2, GPM6A, REG3G, LUZP4, TGFBR2, ST8SIA2, ERICH3, XIRP2, CD36, MC4R, BCAT1, KPNA3, ACADM, PALM2AKAP2, CD180, KBTBD8, FOXC1, IFIT3, CCDC196, ROR1,
FBN1, CLEC14A, ASAH1, MAGEB17, GRM3, GFRA1, PDHA2, ADGRL4, PDE1C, RPS6KC1, LRRC70, GABRB1, DMAC1, GYPC, CYRIA, SLC1A3, ATOH1, MANEA, TM4SF5, HCN1, CALB2, ITPR2, GBA3, ANGPT1, NYAP2,
HDGFL1, LAMC1, PITPNM2, HYAL4, BECN2, LGR5, SAT1, NR5A2, KCNJ3, DLC1, SPATA13, GJA1, TACC1, NOX4, TXNDC8, CNOT12, CARMIL1, COL21A1, FSTL4, TRIB1, KLHL1, EDIL3, ADAMTS3, BCKDHB, ZC3H12A,
PAGE1, EXOC6B, MKRN2OS, LARP7, PREP, EPCIP, ATXN7L3B, CHMP1B, NUCKS1, FAM186A, GPR171, FGFR2, SLC35F2, KCNAB1, TRAF3IP2, UBE2V2, CDH7, RFC3, VAC14, CUL1, NFATC1, CAVIN2, DOK6, SLC9C2, KPNA1,
ELMO1, AKAIN1, HPSE, ADCY2, NXPH1, SLC8A1, PRKD1, ETNPPL, PANX1, GALNT5, PHLDA1, DCAF4L2, PLAT, CHRM3, CLVS2, MRTFB, CNTNAP5, ARHGEF9, REXO2, INVS, SOX6, UTRN, GCNT1, DDX53, NR2F2,
SLC38A1, UGT2B10, DTNA, TPO, RNF182, CNN3, HS6ST1, SCN8A, LRRN1, KCTD12, NFXL1, PGM1, COL25A1, SCHIP1, PSMB5, MAPK10, ATP6V1H, TNFAIP8, VPS13A, OSBPL6, NKAIN2, PITX2, DCLK2, MCF2, EIF3E,
CNKSR3, KCNE4, POSTN, WWC2, GRIA3, PLCZ1, EXPH5, AKR1E2, STAB2, RALB, ST6GAL2, BPNT2, ST18, ADAM22, RPA4, COL14A1, OSR1, KCNE1, MAP1LC3C, ZC3H15, POPDC2, TTC29, WWP1, COLEC10, FUT9,
MYOM2, NCOA2, RHOU, SOX2, NPY5R, ARID1B, TRPS1, ARHGAP42, PABPC4L, COG3, THEMIS, IVNS1ABP, KCNV2, UPP2, TMEM106C, ADAMTS18, JMJD1C, GTF2IRD1, RGS21, SGK1, HHIPL2, DCP2, SYT9, RASAL2, LRRCC1,
GATA4, ARL4C, JADE1, EPB41L1, RPL15, SLC14A2, BOD1L2, IRX1, WDR17, SYDE2, LSR, EVI5, CD226, POU2F1, SLC16A9, NALCN, PIK3C3, CCNG1, TMPRSS11A, CDH8, MYOF, PSME4, AGTR1, ATP13A4, FOXD1,
CTTNBP2, PALS2, SLC38A11, CLK4, TPBGL, ARL4A, TRABD2B, SORL1, ALCAM, VPS50, NYNRIN, FGG, AGA, SAA1, B3GALNT1, DERA, ARG1, NLGN1, ADCY9, MINAR2, GHR, TMX4, CSTF2T, MCM9, LRGUK,
CSNK2A2, SLC15A5, NMBR, SOX5, AK5, STK26, USP25, SMPX, PMVK, TEAD1, NCAM2, EXT1, LRRTM4, LHFPL2, ABCA1, CAMK2G, LRIG1, RPA3, DMD, JCAD, FAM234A, ZNF182, MAP3K7, MGAM, EFNA5,
NRG1, GNAI1, B3GNT2, CSN3, TP53I11, RBM47, SGCG, GLYATL1, LIX1, HCCS, CNTNAP2, ASB13, SEMA5B, ETV1, IMMP2L, IMPG1, BLZF1, SATB2, DHX36, GREM2, SLCO6A1, MRPL45, ANKRD17, MBIP, EPHA3,
PTPN23, CNBD1, RSU1, CDH9, SULT1B1, COL12A1, UQCC5, OSBPL9, SMIM20, EFEMP1, MED30, HABP2, ARFGAP2, SMNDC1, FBXO33, SH3D19, ZSWIM2, GMCL1, LRTM2, DHX32, PHOX2B, HIP1, TIMM21, DIPK2A, GATA6,
MGMT, MGAT4C, RAB12, FZD5, MRPL55, SPOCK3, KDR, OXTR, MUC6, IL15, GRB14, VASH2, DHRS3, ANO3, STN1, PRELID2, GYPA, DKK2
